upregulated genes rheumatic diseases and covid
Homo sapiens, Enrichr library Enrichr Users Contributed Lists 2020

Set type: gene lists contributed by users
Resource: https://maayanlab.cloud/Enrichr

Genes (290):
KIAA1958, CKAP2L, FAM8A1, BATF2, XAF1, CEACAM1, APOBEC3D, OAS3, BEX1, ARHGAP11A, MPO, PRUNE2, DUSP13B, RSAD2, USP18, RUMY1, PSG6, IGF1, DEFA5, KIF18B, CHAC1, IFIT1B, TNFRSF19, GALM, ESCO2,
IFIT2, PPL, PSG7, CA12, ABCA1, BUB1B, OASL, HESX1, ASPM, PIK3C2A, OR52K2, CCNB2, ANLN, CTSG, LCA5, UCHL1, STAT2, IFI44, CXCL13, TTK, EXO1, NEIL3, OAS2, EIF2AK2, DGKH,
PIR, PTAR1, CEACAM6, OLFM4, PBK, NOS1AP, PRRT4, ALDH1L2, TRIM6, CDK1, SLC2A5, CAMP, IFI44L, CEACAM7, GLDN, APOL6, CDC25C, NEK2, CEACAM21, CMPK2, TNFRSF17, DTL, RGS1, MYCBP2, LY6E,
SLC1A3, KIF20B, UGT3A1, KBTBD7, CD38, MET, SKA1, BTLA, TRIM69, SAP30, LAMP3, DLGAP5, KIF14, CDC6, DEFB1, MANEA, GLDC, ZNF334, APOBEC3F, APOBEC3H, CDCA5, FZD4, VNN1, TIMM10, MZB1,
CAV1, GBP3, HMCN1, SCN3B, PSG3, RNF213, IFI27L1, FAP, SIGLECL1, COL17A1, APOBEC3G, SMC2, TSHR, BMPR2, ABCA13, GEN1, CDCA2, GTSE1, IFI27, CKS2, MMP8, CLDN18, MEP1B, EPHB2, PARP9,
MX1, OLR1, PSG8, CRISP2, GINS2, OR52K1, UBQLNL, TROAP, MYBL2, RUMY2, MBTPS2, CDC25A, MND1, SLC2A13, PGAP1, DOC2B, ARL5B, DEPDC1B, TMEM123, NOSTRIN, BRCA2, CD274, RTP4, CDC45, DZIP1L,
SPARC, NUF2, KCND1, SUCNR1, CLSPN, LMAN1, SAMD9L, CRISP3, BEX2, LARP1B, MKI67, MCM10, KCNN3, BHLHA15, OXTR, TMEM217, TMEM45A, GBP2, PCP4L1, MX2, ITGA1, BIRC5, GPRC5D, SPATS2L, PCOLCE2,
HEMGN, SIGLEC24P, RRM2, IFIH1, FANCM, TUBB1, RUMY4, KIF15, INHBA, MSTN, LY6G6C, TARM1, EPSTI1, TMEM217B, MMRN1, FRMD3, IFI27L2, TNC, SLC12A8, SPAG1, NR5A2, POLQ, CXCL5, LTF, APOBEC3B,
SERPINB10, PYCR1, FOXC1, LCN2, BSND, TOP2A, PHF6, MOV10, SKA3, CENPA, PNPT1, IQGAP3, ANKRD45, GSDMC, NDC80, COL19A1, HERC6, ZCCHC2, CDKN3, UGT3A2, LOXHD1, E2F7, IFIT1, HJURP, OAS1,
SLC26A8, FBXO43, RUMY3, ZDBF2, SIGLEC1, DTX3L, CXCL10, SLC5A3, DIAPH3, CEP152, MAB21L3, BPI, PSG9, PARP14, LAP3, MELK, PSG1, BUB1, E2F8, FBXO5, CEP55, DEPDC1, KIF4A, SHCBP1, ZBP1,
NUAK1, OTOF, CYP7A1, MMP27, SMTNL1, PLSCR4, CCNA1, PPP4R4, CAPN13, PSG4, ASS1, ACOXL, CEACAM5, MN1, IFIT3, KIF4B, DHRS9, RNASE1, CXCL6, NUP62CL, PTPRU, SCN5A, STAT1, KCTD14, PAX3,
POLE2, RAD51AP1, USP41P, RP1L1, KIF2C, CHIT1, GBP1, HMMR, DDX60, SPC25, FBXO39, SERPING1, NEXN, PARP12, REV3L
